Organism: Sus scrofa
Source: Gene Ontology annotations
Aspect: biological process
Evidence codes: IBA biological aspect of ancestor; IEA electronic annotation

Genes annotated directly (1):
- CD74 (CD74 molecule): involved in, IBA; IEA

Genes annotated directly: involved in, IEA (5):
PARP9, IL7, TRIM44, AXL, GAS6

Further genes annotated to more specific terms (32):
- ADAM10 (ADAM metallopeptidase domain 10)
- ADAM17 (ADAM metallopeptidase domain 17)
- C1QTNF4 (C1q and TNF related 4)
- CD40 (CD40 molecule)
- CPNE1 (copine 1)
- CSF1 (colony stimulating factor 1)
- CXCR4 (C-X-C motif chemokine receptor 4)
- GFI1 (growth factor independent 1 transcriptional repressor)
- IKBKE (inhibitor of nuclear factor kappa B kinase subunit epsilon)
- LAPTM5 (lysosomal protein transmembrane 5)
- LIMK2 (LIM domain kinase 2)
- MAVS (mitochondrial antiviral signaling protein)
- MMP12 (matrix metallopeptidase 12)
- MMP8 (matrix metallopeptidase 8)
- NLRC5 (NLR family CARD domain containing 5)
- NLRP6 (NLR family pyrin domain containing 6)
- PARP14 (poly(ADP-ribose) polymerase family member 14)
- RIPK1 (receptor interacting serine/threonine kinase 1)
- STING1 (stimulator of interferon response cGAMP interactor 1)
- TBK1 (TANK binding kinase 1)
- TICAM2 (TIR domain containing adaptor molecule 2)
- TRAF2 (TNF receptor associated factor 2)
- TREM2 (triggering receptor expressed on myeloid cells 2)
- TRIM32 (tripartite motif containing 32)
- TRIM41 (tripartite motif containing 41)
- TRIM56 (tripartite motif containing 56)
- TRIM6 (tripartite motif containing 6)
- TXK (TXK tyrosine kinase)
- UBE2K (ubiquitin conjugating enzyme E2 K)
- USP27X (ubiquitin specific peptidase 27 X-linked)
- WNT5A (Wnt family member 5A)
- ZBP1 (Z-DNA binding protein 1)

GO term: positive regulation of cytokine-mediated signaling pathway
Any process that activates or increases the frequency, rate or extent of a cytokine mediated signaling pathway.
Identifier: GO:0001961
Synonyms: positive regulation of cytokine and chemokine mediated signaling pathway; positive regulation of cytokine mediated signaling pathway; positive regulation of cytokine mediated signalling pathway; up regulation of cytokine mediated signaling pathway; up-regulation of cytokine mediated signaling pathway; upregulation of cytokine mediated signaling pathway
Parent terms: is a regulation of cytokine-mediated signaling pathway; is a positive regulation of signal transduction; is a positive regulation of response to cytokine stimulus
Regulates: positively regulates cytokine-mediated signaling pathway
Child terms with annotated genes: positive regulation of type II interferon-mediated signaling pathway (3); positive regulation of type I interferon-mediated signaling pathway (14); positive regulation of chemokine-mediated signaling pathway (1); positive regulation of interleukin-6-mediated signaling pathway (3); positive regulation of interleukin-4-mediated signaling pathway (2); positive regulation of macrophage colony-stimulating factor signaling pathway (1); positive regulation of tumor necrosis factor-mediated signaling pathway (9); positive regulation of macrophage migration inhibitory factor signaling pathway (2); positive regulation of interleukin-18-mediated signaling pathway (2)
